# GOBP_REGULATION_OF_DENDRITIC_CELL_DIFFERENTIATION

Organism: Mus musculus
Source: MSigDB 2026.2.Mm, GO biological process

regulation of dendritic cell differentiation

Members (8):
- Cebpb (CCAAT/enhancer binding protein beta)
- Hmgb1 (high mobility group box 1)
- Clec12a (C-type lectin domain family 12, member a)
- Cd40lg (CD40 ligand)
- Tmem176b (transmembrane protein 176B)
- Zbtb46 (zinc finger and BTB domain containing 46)
- Tmem176a (transmembrane protein 176A)
- Ager (advanced glycosylation end product-specific receptor)

Exact source: GO:2001198
